Organism: Homo sapiens
Source: Alliance of Genome Resources disease annotations
Further genes annotated only to more specific terms: 1425
Evidence codes: IAGP association of genotype and phenotype; IDA direct assay; IEA electronic annotation; IEP expression pattern; IMP mutant phenotype

Associated genes (37):
- ACE (angiotensin I converting enzyme): implicated, IMP PMID:20364557
- BDKRB2 (bradykinin receptor B2): implicated, IAGP PMID:10904024; IAGP PMID:12522467; IAGP PMID:21052031
- BDNF (brain derived neurotrophic factor): marker, IEP PMID:17317133
- CCL11 (C-C motif chemokine ligand 11): marker via orthology, IEA based on Ccl11 (Rno)
- CCL13 (C-C motif chemokine ligand 13): marker via orthology, IEA based on Ccl11 (Rno)
- CCL2 (C-C motif chemokine ligand 2): implicated via orthology, IEA based on Ccl2 (Rno)
- CLASP1 (cytoplasmic linker associated protein 1): implicated, IAGP PMID:28084903
- CSF2 (colony stimulating factor 2): implicated, IDA PMID:9525446
- CYSLTR1 (cysteinyl leukotriene receptor 1): implicated via orthology, IEA based on Cysltr1 (Rno)
- EDN1 (endothelin 1): marker, IEP PMID:18831711
- EPHX1 (epoxide hydrolase 1): implicated, IAGP PMID:14593914
- F5 (coagulation factor V): implicated, IAGP PMID:16186475
- FCGR2A (Fc gamma receptor IIa): implicated, IAGP PMID:16550341
- GATA1 (GATA binding protein 1): marker, IEP PMID:18078130
- GSTP1 (glutathione S-transferase pi 1): implicated, IAGP PMID:19403501; IAGP PMID:18447907
- HLA-G (major histocompatibility complex, class I, G): implicated, IAGP PMID:19775370
- HMOX1 (heme oxygenase 1): marker via orthology, IEA based on Hmox1 (Rno)
- IL13 (interleukin 13): marker, IEP PMID:14633438
- IL16 (interleukin 16): marker, IEP PMID:14633438
- IL33R (interleukin 33 receptor): marker, IEP PMID:20804518
- IL4 (interleukin 4): marker, IEP PMID:20573437
- IL5 (interleukin 5): implicated, IDA PMID:9525446
- IL6R (interleukin 6 receptor): implicated, IAGP PMID:20951753
- MBL2 (mannose binding lectin 2): marker, IEP PMID:19169708 | implicated, IAGP PMID:15249448; IAGP PMID:28403045; IAGP PMID:19767106
- MME (membrane metalloendopeptidase): implicated, IAGP PMID:21052031
- MX1 (MX dynamin like GTPase 1): marker, IEP PMID:25542463
- PTGER3 (prostaglandin E receptor 3): implicated, IAGP PMID:21052031
- PTGS2 (prostaglandin-endoperoxide synthase 2): implicated, IMP PMID:20696045
- SFTPA1 (surfactant protein A1): implicated, IAGP PMID:17407567
- TACR2 (tachykinin receptor 2): implicated, IAGP PMID:19583679
- TARDBP (TAR DNA binding protein): implicated via orthology, IEA based on Tardbp (Rno)
- TLR2 (toll like receptor 2): marker, IEP PMID:21426732
- TNF (tumor necrosis factor): marker, IEP PMID:10325899; IEP PMID:14633438
- TPH2 (tryptophan hydroxylase 2): implicated via orthology, IEA based on Tph2 (Rno)
- TRPA1 (transient receptor potential cation channel subfamily A member 1): implicated via orthology, IEA based on Trpa1 (Rno)
- TRPV1 (transient receptor potential cation channel subfamily V member 1): implicated via orthology, IEA based on Trpv1 (Rno)
- VDR (vitamin D receptor): implicated, IAGP PMID:30132432

Shown not to apply (1):
- BDKRB2 : not implicated, IAGP PMID:11699055; IAGP PMID:19744011

Disease: respiratory system disease
A disease of anatomical entity that located in the respiratory system which extends from the nasal sinuses to the diaphragm.
Identifier: DOID:1579
Synonyms: respiratory disease; respiratory system diseases
Parent terms: is a thoracic disease
Child terms with annotated genes: lower respiratory tract disease (1289); respiratory allergy (377); autosomal recessive cutis laxa type IC (1); asphyxia neonatorum (14); tracheal disease (19); influenza (31); actinomycosis (1); Ciliary Motility Disorders (66); Respiratory Tract Fistula (14); Respiratory Tract Neoplasms (545); Respiration Disorders (170); Respiratory System Abnormalities (24); Respiratory Tract Infections (348); upper respiratory tract disease (339)
